Organism: Canis lupus familiaris
Source: miRDB v6.0
Method: targets predicted by MirTarget, scored from 50 to 100; a score above 80 is most likely real

Predicted targets, score 80 to 90 (7):
DMAC1 LOC106557472 PEG10 PTS TJP1 TMOD2 UBXN2B

Predicted targets, score 90 to 100 (5):
- PLCD1 (phospholipase C delta 1)
- MARCHF6 (membrane associated ring-CH-type finger 6)
- SALL1 (spalt like transcription factor 1)
- CHMP5 (charged multivesicular body protein 5)
- TAF5 (TATA-box binding protein associated factor 5)

Transcript models since retired from RefSeq, score 80 or more (20):
XM_003432907, XM_005621010, XM_005627081, XM_005632763, XM_005632764, XM_005632765, XM_005632766, XM_005632767, XM_005639668, XM_014107360, XM_014108419, XM_014113521, XM_014113522, XM_014113523, XM_014113524, XM_014113526, XM_014115106, XM_014117750, XM_014121429, XM_014121988

microRNA: cfa-miR-191
